Organism: Homo sapiens
Source: Probes & Drugs

Targets (16):
- GABRA1 (gamma-aminobutyric acid type A receptor subunit alpha1): biochemical pActivity 7.27
- GABRA2 (gamma-aminobutyric acid type A receptor subunit alpha2): biochemical pActivity 7.27
- GABRA3 (gamma-aminobutyric acid type A receptor subunit alpha3): biochemical pActivity 7.27
- GABRA4 (gamma-aminobutyric acid type A receptor subunit alpha4): biochemical pActivity 7.27
- GABRA5 (gamma-aminobutyric acid type A receptor subunit alpha5): biochemical pActivity 7.27
- GABRA6 (gamma-aminobutyric acid type A receptor subunit alpha6): biochemical pActivity 7.27
- GABRB1 (gamma-aminobutyric acid type A receptor subunit beta1): biochemical pActivity 7.27
- GABRB2 (gamma-aminobutyric acid type A receptor subunit beta2): biochemical pActivity 7.27
- GABRB3 (gamma-aminobutyric acid type A receptor subunit beta3): biochemical pActivity 7.27
- GABRD (gamma-aminobutyric acid type A receptor subunit delta): biochemical pActivity 7.27
- GABRE (gamma-aminobutyric acid type A receptor subunit epsilon): biochemical pActivity 7.27
- GABRG1 (gamma-aminobutyric acid type A receptor subunit gamma1): biochemical pActivity 7.27
- GABRG2 (gamma-aminobutyric acid type A receptor subunit gamma2): biochemical pActivity 7.27
- GABRG3 (gamma-aminobutyric acid type A receptor subunit gamma3): biochemical pActivity 7.27
- GABRP (gamma-aminobutyric acid type A receptor subunit pi): biochemical pActivity 7.27
- GABRQ (gamma-aminobutyric acid type A receptor subunit theta): biochemical pActivity 7.27

Compound: PD181309
